Memory Impairment, CTCAE 3.0
Homo sapiens, DisGeNET, all sources

UMLS: C1963167
Class: Finding

Score 0.1 to 0.3 (109):
APP FAS ARSA BMPR1A C4A CCR1 CP CSF1R DNMT1 ATN1 ECM1 EIF2B1 FGF14 FMR1 GRN MSH6 HLA-B HLA-DQB1 IL10 IL12A KCNQ2 KCNQ3 KRAS EPCAM MAPT
MEFV ATXN3 MLH1 MSH2 MT-CO1 MT-CO2 MT-CO3 MT-ND1 MT-ND4 MT-ND5 MT-ND6 MT-TF MT-TH MT-TL1 MT-TQ MT-TS1 MT-TS2 MT-TW MYD88 NOTCH3 PAH PDGFB PDGFRB PIK3CA PMS1
PMS2 POLG PRKAR1B PRKCG PRNP PSAP PSEN1 PSEN2 ALDH18A1 RPS20 ATXN1 SCN2A SCN8A SIM1 SLC20A2 SORL1 SPAST SPG7 STAT4 VAMP1 TGFBR2 TLR4 TYROBP VCP KLRC4
SQSTM1 EIF2B4 EIF2B3 EIF2B2 EIF2B5 XPR1 GNE SLC25A13 STUB1 ABCA7 TOMM40 AFG3L2 FAN1 VPS13A CAMTA1 CHMP2B MLH3 REEP2 ERAP1 ADA2 TREM2 UGT1A1 TMEM106B TWNK JPH3
MYORG SEMA4A POFUT3 PRRT2 IL23R ACSF3 C9orf72 UBAC2 IL12A-AS1
